Disease: contact dermatitis
Species: Drosophila melanogaster
Database: Alliance of Genome Resources disease annotations
Description: A type of acute or chronic skin reaction in which sensitivity is manifested by reactivity to materials or substances coming in contact with the skin. It may involve allergic or non-allergic mechanisms.
Identifier: DOID:2773
Synonyms: contact dermatitides; contact dermatitis/eczema; Contact Eczema; contact hypersensitivities; Contact Hypersensitivity; Contact Sensitivities
Parent terms: is a dermatitis; is a Eczematous Skin Diseases
Child terms with annotated genes: allergic contact dermatitis (27)
Evidence codes: IEA electronic annotation

Associated genes (5):
- CG32354 (uncharacterized protein): implicated via orthology, IEA based on SPINK5 (Hsa)
- CG9095 (uncharacterized protein): implicated via orthology, IEA based on CD46 (Hsa)
- shg (shotgun): implicated via orthology, IEA based on PCDH1 (Hsa)
- XRCC1 (XRCC1): implicated via orthology, IEA based on XRCC1 (Hsa)
- Zir (Zizimin-related): implicated via orthology, IEA based on DOCK8 (Hsa)

Further genes annotated to more specific terms (24):
- Pgcl (Pepsinogen C-like)
- Hr96 (Hormone receptor-like in 96)
- conv (convoluted)
- fw (furrowed)
- Tl (Toll)
- Bace (beta-site APP-cleaving enzyme)
- cact (cactus)
- Toll-9 (Toll-9)
- CG17134 (uncharacterized protein)
- Stat92E (Signal-transducer and activator of transcription protein at 92E)
- Dif (Dorsal-related immunity factor)
- GstT2 (Glutathione S transferase T2)
- CCAP-R (Crustacean cardioactive peptide receptor)
- WASp (WASp)
- CG6508 (uncharacterized protein)
- GstT4 (Glutathione S transferase T4)
- CG32808 (uncharacterized protein)
- Tace (tace)
- Sur-8 (Sur-8)
- GstT3 (Glutathione S transferase T3)
- GstT1 (Glutathione S transferase T1)
- Tehao (tehao)
- Pvr (PDGF- and VEGF-receptor related)
- nan (nanchung)
